# PMC7021759-41467 2020 14682 MOESM10 ESM.xlsx-upregulated genes-Table S7 Upregulated Genes In SKNMM And U2OS Cells With MYCN Induction MYCN

Organism: Homo sapiens
Source: Enrichr library Rummagene transcription factors
Set type: gene sets mined from supplementary tables of open-access papers
Resource: https://rummagene.com/

Genes (345):
AARS1, ABCF2, ABCF2-H2BK1, ACAT1, ACSL1, ADAT2, ADK, AGPAT5, AIMP2, AK2, AKAP8L, AKNA, ALDH18A1, ALG3, ALKBH2, ATIC, ATP5F1B, ATP5MC1, BID, BOP1, BRIX1, BUD23, BYSL, BZW2, C1QBP,
CAD, CCDC86, CCT4, CCT7, CD55, CEBPG, CKS1B, CKS2, CLGN, CLPP, CLUH, COQ8A, COTL1, COX5A, CSNK2A1, CSNK2A3, CT45A1, CT45A10, CT45A2, CT45A3, CT45A5, CT45A6, CT45A7, CT45A8, CT45A9,
CTU1, CYCS, DAZAP1, DCAF13, DCTPP1, DCUN1D5, DDIT3, DDX10, DDX18, DDX21, DDX55, DGKE, DHODH, DHX33, DIMT1, DKC1, DNAJA3, DNPH1, DPH1, DPH2, DRG1, DTD1, DVL1, DVL1P1, DYRK3,
EAF2, EBNA1BP2, ECE2, EDNRA, EIF1, EIF2B3, EIF3B, EIF3C, EIF3CL, EIF3D, EIF3I, EIF3M, EIF5A, EIF5AL1, EMG1, ENO1, ENOPH1, ESF1, ESRRA, EXOSC5, FAM216A, FAM234B, FARSB, FASTKD4, FBL,
FKBP4, FOSL1, GART, GCAT, GFOD1, GGCT, GNL2, GNL3, GNPDA1, GPAT3, GPD1L, GPN3, GPR63, GRB14, GRPEL1, GSPT1, GSR, HEATR1, HK2, HSPA9, HSPD1, IFRD1, IGHMBP2, IMP4, IMPDH1,
ITPR1, KCNG1, KCNJ14, KDM7A, KLF16, KLHDC7B, KLHL21, LAS1L, LDHB, LETM1, LIMA1, LONP1, LRRC8B, LSM11, LYAR, MACROD1, MAK16, MARS2, MCRIP2, MDH2, MDN1, METAP1, MFSD2A, MOCOS, MON1A,
MRPL2, MRPL37, MRPL39, MRPL4, MRPS18B, MRPS35, MYBBP1A, MYCN, NAA15, NAA25, NANS, NAT10, NCS1, NDUFAF2, NDUFAF4, NDUFS7, NFKBIA, NFKBIB, NFXL1, NIFK, NIP7, NLE1, NME1, NOB1, NOC2L,
NOC3L, NOC4L, NOL6, NOLC1, NOP14, NOP16, NOP2, NOP56, NPM3, NR0B1, NR2C2AP, NUCLEOLIN, NUP88, OSGIN1, PA2G4, PAICS, PAK1IP1, PAQR3, PCOLCE2, PDCD11, PDCD2L, PER1, PES1, PFAS, PFDN2,
PGAM5, PIM3, PNO1, PNP, PNPT1, POLD2, POLR1B, POLR1C, POLR1G, POLR3D, POLR3E, POLR3G, POLRMT, PPAN, PPAN-P2RY11, PPARG, PPARGC1B, PPAT, PPIF, PPP1R15A, PPP2R2A, PPRC1, PRKCE, PRMT1, PRMT3,
PRPS1, PSMG4, PUM3, PUS1, PVR, PWWP2B, QSOX2, RAB39B, RABEPK, RAN, RELB, RIOK1, RIOX2, RP9, RPF2, RPL13, RPL18, RPL22L1, RPL27, RPL36, RPL39, RPL5, RPS18, RPS7, RPUSD4,
RRP1, RRP12, RRP1B, RRP9, RSAD1, RSL1D1, RSL24D1, RUMY1, RUMY2, RUMY3, RUMY4, RUVBL1, RUVBL2, SCFD2, SERBP1, SFXN4, SH3BGR, SINHCAF, SLC16A1, SLC19A1, SLC19A2, SLC1A5, SLC25A19, SLC25A22, SLC25A33,
SLC29A1, SLC35D4, SLC3A2, SLC7A5, SLCO4A1, SLX9, SNRPA, SNRPB, SNU13, SORD, SPOCD1, SRF, SRPK1, SRPRB, STK26, STOML2, TAF4B, TAF5, TCEA1, TCERG1, TFB2M, THAP4, TIMM50, TMEM147, TMEM231,
TMEM33, TMEM97, TNFRSF10A, TNFRSF10B, TNFRSF10C, TNFRSF10D, TOMM34, TOMM40, TRABD, TRAP1, TRIB3, TRIM14, TRIM25, TRIP13, TRMT1, TSR1, TTLL12, TXN, UBE2S, UCHL3, UCK2, UQCRH, UQCRHL, URB1, USP36,
UTP15, UTP18, UTP25, UTP4, VARS1, WDR12, WDR18, WDR3, WDR4, WDR43, WDR74, XPO5, XPOT, YARS1, YRDC, ZNF296, ZNF598, ZNF692, ZNF697, ZPR1

Study: PMC7021759
